Organism: Danio rerio
Source: FishEnrichr library GO Biological Process GeneRIF Predicted zscore
Set type: genes predicted for the term from their co-expression with genes already linked to it

Genes (61):
- fosl2 (FOS like 2, AP-1 transcription factor subunit)
- mtf1 (metal-regulatory transcription factor 1)
- mthfd1a (methylenetetrahydrofolate dehydrogenase (NADP+ dependent) 1a, methenyltetrahydrofolate cyclohydrolase, formyltetrahydrofolate synthetase)
- smad9 (SMAD family member 9)
- nr5a1a (nuclear receptor subfamily 5, group A, member 1a)
- socs3a (suppressor of cytokine signaling 3a)
- ldb2a (LIM domain binding 2a)
- nphs1 (NPHS1 adhesion molecule, nephrin)
- rab6a (RAB6A, member RAS oncogene family)
- clcn2b (chloride voltage-gated channel 2b)
- piezo1 (piezo type mechanosensitive ion channel component 1 (Er blood group))
- csrp1a (cysteine and glycine rich protein 1a)
- crb3a (crumbs cell polarity complex component 3a)
- gdnfa (glial cell derived neurotrophic factor a)
- egr1 (early growth response 1)
- smad3a (SMAD family member 3a)
- twsg1a (twisted gastrulation BMP signaling modulator 1a)
- zdhhc16a (zDHHC palmitoyltransferase 16a)
- smad7 (SMAD family member 7)
- il4r.1 (interleukin 4 receptor, tandem duplicate 1)
- hsp70.3 (heat shock cognate 70-kd protein, tandem duplicate 3)
- avpr1ab (arginine vasopressin receptor 1Ab)
- tgfb1a (transforming growth factor, beta 1a)
- vps39 (VPS39 subunit of HOPS complex)
- tmem41b (transmembrane protein 41B)
- ccdc80 (coiled-coil domain containing 80)
- nes (nestin)
- mul2 (mitochondrial E3 ubiquitin protein ligase 2)
- col12a1b (collagen, type XII, alpha 1b)
- sim1a (SIM bHLH transcription factor 1a)
- igf2b (insulin like growth factor 2b)
- scube1 (signal peptide, CUB domain, EGF-like 1)
- asic1a (acid sensing ion channel subunit 1a)
- jag1b (jagged canonical Notch ligand 1b)
- pdgfrb (platelet-derived growth factor receptor, beta polypeptide)
- ltbp3 (latent transforming growth factor beta binding protein 3)
- spred2b (sprouty related EVH1 domain containing 2b)
- nocta (nocturnin a)
- dpt (dermatopontin)
- tll1 (tolloid-like 1)
- gcgrb (glucagon receptor b)
- hsp90aa1.2 (heat shock protein 90 alpha family class A member 1, tandem duplicate 2)
- vegfaa (vascular endothelial growth factor Aa)
- lrp5 (low density lipoprotein receptor-related protein 5)
- pdlim5a (PDZ and LIM domain 5a)
- quob (quattro b)
- pcdh15a (protocadherin-related 15a)
- slc4a1b (solute carrier family 4 member 1b (Diego blood group))
- lepa (leptin a)
- myog (myogenin)
- serpine1 (serpin peptidase inhibitor, clade E (nexin, plasminogen activator inhibitor type 1), member 1)
- il6st (interleukin 6 cytokine family signal transduce)
- egfra (epidermal growth factor receptor a (erythroblastic leukemia viral (v-erb-b) oncogene homolog, avian))
- abrab (actin binding Rho activating protein b)
- tnfrsf1a (tumor necrosis factor receptor superfamily, member 1a)
- fn1b (fibronectin 1b)
- fosab (Fos proto-oncogene, AP-1 transcription factor subunit b)
- draxina (dorsal inhibitory axon guidance protein a)
- hspg2 (heparan sulfate proteoglycan 2)
- tfpi2 (tissue factor pathway inhibitor 2)
- pkd2 (polycystic kidney disease 2)

Gene set: epidermal growth factor receptor signaling pathway (GO:0007173)
